Transcription factor: LHX6 (LIM homeobox 6)
Species: Homo sapiens
Database: ChEA3, GTEx co-expression library
Content: the 300 genes whose expression follows the factor's most closely across GTEx samples

Co-expressed genes (300):
DIPK2B, MMRN2, ADGRL4, ARHGEF15, ITGB1BP1, FAM124B, SEMA3G, S1PR1, TACR1, ZNF366, AVPR2, TIE1, VWF, MRTFB, MEOX1, EBF3, CD300LG, ADCY4, FAM241A, LINC02237, INHBB, CD36, NOTCH4, FGD5, CYYR1,
LDB2, PLXNA4, HSPA12B, MYCT1, FZD4, SPAAR, RAPGEF3, PPARG, PRXL2A, APOLD1, FAM110D, CCDC85A, CLEC14A, CDH5, TMEM132C, ITSN1, EGFL7, FABP4, RAMP2, USHBP1, ECSCR, LIPE-AS1, KCTD12, CLDN5, PDGFB,
COL5A3, PDE2A, BTNL9, CD34, PCDH19, RAMP2-AS1, ANO2, RASGRF2, LRRC8C, ARHGAP20, NEURL1B, TLN2, HID1-AS1, THSD1, PREX2, BMP6, NUAK1, GNG11, SOX17, AFAP1L1, PLIN1, SASH1, ROBO4, TIMP4, LVRN,
VKORC1L1, APOL3, RBP7, LIPE, SHE, PRKAR2B, CYGB, CIDEC, TEK, TCF4, ITIH5, NMT2, ST6GALNAC6, AQP7, MGLL, PTPRM, SLC66A1LP, TRARG1, CD93, LINC01140, EBF1, PLIN4, ACKR1, KANK3, MAPK11,
CFD, ADH1B, ANKRD29, MT-ND2, SLC19A3, MMD, GALNT15, SOX18, MCTP1, THSD7A, NOVA2, GFRAL, ADCY3, PNPLA2, GJA4, PLXND1, JAM2, ANGPT4, HEY1, HTR1F, FAM162B, EDNRB, LINC02202, PIK3R3, PALMD,
PTPRB, ADRA2A, LPL, TIMP3, GSC, STEAP4, ARHGAP31, SPRY1, UVRAG, GPD1, DCLK1, ANGPTL2, PHLDB1, AGTR1, TNS2, PLEKHG1, SPRY2, DLL4, PKN3, RHOJ, LINC01239, TMEM255B, LINC01537, CPNE8, PEAR1,
GSN, MOCS1, AIFM2, TNMD, LHFPL6, IVNS1ABP, SLC7A10, ADGRF5, EBF2, DLC1, CNR1, TAMALIN, ACVR1C, WNT11, ADIPOQ, PALM, NOSTRIN, SEMA6B, SPTBN1, SESTD1, CHRDL1, REM1, GUCY1A2, ACACB, OGFOD2,
RNF125, RASIP1, ABCA9, ADIPOQ-AS1, SYT15, TGFBR2, SRPX, IL3RA, CNRIP1, NRN1, GYG2, ESAM, MYMX, C19orf12, EMCN, GPR4, SPRED2, GPR146, TMEM44, ANGPTL4, TACC1, CTIF, SRPX2, GARRE1, CEP68,
LIFR, ROCK2, ABLIM3, CIDEA, FGF10, CDK17, TMEM273, PEX19, LINC00622, MEOX2, FAM89A, TGFBR3, ARHGAP29, NXNL1, PLAAT3, COL4A1, VEGFB, ARHGEF7-AS2, ERG, SLC35G2, LRRC32, NFIB, RASGRF2-AS1, TM4SF18, PTPRS,
FLT1, DOCK9, GPATCH11, FADS3, KIF26A, NRP1, STOM, BCL6B, ANGPT2, TBC1D16, NR1H3, ADAMTS15, LINC02185, NEGR1, IFNLR1, LGALS12, SIK2, CACHD1, CLSTN2, GHR, PLSCR4, C1QTNF5, DOC2B, EPS8, OSBPL1A,
MT-CYB, PZP2P, FYN, F8, SHANK3, ADAMTS5, HDAC3, CPNE2, RDH5, CAVIN2, ARL15, COL15A1, NEDD9, MEST, GGT5, DOCK11, SELP, ABCD2, SYN2, ERP29, TLL1, RAMP3, GUCY1B1, ZNF423, SHROOM4,
NOVA1, LEP, KCNS2, EDN1, FGF10-AS1, GRK3, NTAN1, C1orf115, CILP, PDGFRB, EHD2, RAI2, HIPK3, SPARCL1, LRBA, SERPINF1, PKD1L2, NWD2, ELAPOR2, ELMOD3, CNOT3, LZTS1, LIG1, C2CD4C, VTI1B
